# olfactory receptor neuron

Organism: Drosophila melanogaster
Source: FlyBase phenotype annotations (phenotypic class, or the anatomical structure affected)

Any neuron that is capable of some detection of chemical stimulus that is part of sensory perception of smell.

Genes whose perturbation gives this phenotype (13):
- CadN (Cadherin-N): CadN<M19> (somatic clone) PMID:15066265; CadN<unspecified> (somatic clone) PMID:15066266
- Cbp53E (Calbindin 53E): Cbp53E<f00876> (conditional) PMID:22952455
- Orco (Odorant receptor co-receptor): Orco<1> (adult stage) PMID:27686128
- drl (derailed): drl<R343> PMID:19369566
- nub (nubbin): nub<2> PMID:17220884
- mam (mastermind): mam<k1514> PMID:23719164; mam<k1514> PMID:17220884
- amos (absent MD neurons and olfactory sensilla): amos<3> PMID:12925594
- lush (lush): lush<1> PMID:17943085; lush<1> PMID:15664171
- aux (auxilin): aux<CBD+J> PMID:22952455
- Csp (Cysteine string protein): Csp<DG29203> (conditional) PMID:22952455
- Or47b (Odorant receptor 47b): Or47b<2> (adult stage) PMID:27093619
- Aldh (Aldehyde dehydrogenase): Aldh<KG02748> PMID:22952455
- Dscam1 (Down syndrome cell adhesion molecule 1): Dscam1<6.5.9> PMID:17851526; Dscam1<unspecified> PMID:17851526; Dscam1<3.31.8> PMID:17851526; 1 more

Further genes annotated to more specific terms (36):
rn, ham, CG42260, NPFR, PlexB, ATP8B, PRL-1, acj6, Bacc, kug, Ir8a, psidin, Spt-I, Galphaq, D, pdm3, Galphas, Snmp1, Lrp4, Toll-6, pros, fru, Or83c, msi, drpr,
CaMKI, smo, Ance-3, Sema2b, milt, Fili, Sema1a, ppk23, Wnt5, Osi8, Or42a

Identifier: FBbt:00005926
Synonyms: odorant receptor neuron; olfactory sensory neuron; ORN; OSN
Parent terms: is a chemosensory neuron; is a olfactory system neuron; is a PNS neuron; part of peripheral nervous system
Child terms with annotated genes: adult olfactory receptor neuron (43); embryonic/larval olfactory receptor neuron (1)
